Gene set: hsa-miR-4532
Species: Homo sapiens
Database: Enrichr library TargetScan microRNA 2017
Set type: predicted targets of a microRNA
Resource: http://www.targetscan.org/

Genes (1622):
A4GALT, AAK1, ABAT, ABCA4, ABCB8, ABHD12, ABHD15, ABHD17A, ABHD17B, ABHD2, ABTB2, ABTB3, ACACB, ACAD10, ACADSB, ACAN, ACBD4, ACHE, ACSF3, ACTR1A, ACVR1B, ACVR2B, ACVRL1, ADAMTS1, ADAMTS10,
ADAMTS17, ADAMTS6, ADAMTSL1, ADAMTSL2, ADARB1, ADCY1, ADCY2, ADCY5, ADCY7, ADCY9, ADD1, ADGRL1, ADISSP, ADM, ADM2, ADPRHL1, ADRB1, AFAP1, AFDN, AFG2A, AGAP2, AGAP3, AGMAT, AGPAT2, AGPAT3,
AGTRAP, AGXT, AHCYL2, AIRE, AK1, AKAP19, AKR1D1, AKT1S1, ALDH18A1, ALDH1A3, ALDH3B1, ALG1, ALG12, ALKBH4, ALPG, ALPI, AMBRA1, AMER3, AMPD2, AMZ1, ANAPC16, ANAPC2, ANGPTL2, ANK1, ANKH,
ANKRD13D, ANKRD36B, ANKRD40, ANKRD45, ANKS3, ANKS6, AP1S3, AP2A1, AP3M1, AP3S2, APLN, APOBEC3A, APOBEC3F, APP, AQP2, ARF5, ARFGAP1, ARFGAP2, ARFIP2, ARFRP1, ARHGAP23, ARHGAP39, ARHGAP40, ARHGDIG, ARHGEF15,
ARHGEF18, ARIH2OS, ARK2C, ARL6IP1, ARMC10, ARMC5, ARPIN-AP3S2, ARSK, ARX, ASB1, ASB11, ASIC4, ASPNAT, ATAD3A, ATAD3C, ATG13, ATG4B, ATG4D, ATP11A, ATP11AUN, ATP13A1, ATP2A3, ATP5MF-PTCD1, ATXN1, ATXN7L3,
B3GNT6, B4GALT3, BAG5, BAIAP2, BAIAP2L1, BARHL1, BARX1, BBS2, BCDIN3D, BCL11B, BCL2L1, BCL2L2, BCLAF3, BEGAIN, BHLHE41, BID, BIVM, BLK, BLTP3A, BMPR2, BOK, BRCA1, BRD1, BRD4, BRINP1,
BRIP1, BSG, BTBD9, BTG1, BTN3A1, BTNL9, C10orf105, C10orf55, C11orf21, C11orf96, C15orf62, C16orf54, C17orf107, C17orf75, C19orf12, C19orf25, C19orf53, C1orf116, C1orf159, C1QTNF1, C1QTNF4, C1QTNF6, C1QTNF8, C1RL, C22orf46P,
C2CD2L, C2CD4A, C2CD4B, C2CD4C, C8orf33, C8orf44, C8orf44-SGK3, C8orf82, CA12, CABLES1, CABP1, CABP4, CACFD1, CACNA1A, CACNA1C, CACNA1I, CACNB1, CACNG2, CACNG4, CACNG7, CACNG8, CADM3, CADM4, CALM3, CALML6,
CAMK1D, CAMK2A, CANT1, CAPN1, CARD10, CARD11, CARD14, CARM1, CASKIN1, CASP3, CASZ1, CAV3, CBX2, CBX6, CBX7, CCBE1, CCDC124, CCDC137, CCDC142, CCDC33, CCDC40, CCDC8, CCDC85B, CCDC85C, CCDC93,
CCDC9B, CCL17, CCL25, CCL5, CCM2, CCM2L, CCNI2, CCNL2, CD300E, CD82, CD96, CD99L2, CDH24, CDIPT, CDK10, CDK3, CDK5, CDK5R2, CEACAM21, CEACAM5, CELF2, CELF3, CELF4, CELF6, CELSR1,
CELSR2, CEND1, CENPN, CEP104, CEP135, CEP68, CERK, CFAP300, CFAP410, CFLAR, CHD5, CHFR, CHL1, CHMP6, CHRM1, CHRNA4, CHRNB1, CHST13, CHST14, CHST15, CHST3, CHST6, CHST8, CIAO1, CIB1,
CIB2, CISH, CLCN6, CLCN7, CLDN19, CLEC16A, CLEC2L, CLN8, CLSTN1, CLSTN3, CLUH, CLYBL, CMBL, CNKSR3, CNN2, CNNM1, CNNM3, CNNM4, COA7, COL18A1, COL1A1, COL5A1, COL6A1, COPA, COPG1,
COQ10B, COTL1, COX6B2, CPLX1, CPLX2, CPLX3, CPNE5, CPT1A, CRACR2B, CRCP, CRCT1, CREB3L2, CREB3L3, CRISPLD2, CRKL, CRTC1, CRX, CS, CSNK1G2, CSPP1, CTBP1, CTDSP1, CTDSP2, CTDSPL, CTNS,
CTSB, CTSF, CUX1, CX3CL1, CXCL14, CXCR2, CXCR3, CYB561, CYB5R3, CYFIP2, CYGB, CYP2B6, CYP4F2, CYREN, CYTH2, CYTH3, CYTH4, D2HGDH, DAB2IP, DAPK3, DAPP1, DCAF10, DCP1A, DCP2, DCUN1D5,
DDIT4, DDX31, DDX51, DENND11, DENND3, DESI1, DGAT1, DGKE, DGKQ, DHDDS, DHX8, DIDO1, DIP2A, DIP2C, DIRAS1, DISP3, DLGAP1, DLGAP2, DLGAP3, DLX2, DMRTA2, DNAAF10, DNAAF3, DNAJB1, DNAJC11,
DNAJC21, DNAJC5, DNAL1, DOCK8-AS1, DPH7, DPM2, DPP6, DPP9, DPYSL5, DSG2, DSG3, DSTYK, DUSP22, DUSP4, DVL2, DYNC1LI2, DYNC2I2, EBI3, ECE1, ECT2L, EEF1A2, EEF2, EFHD2, EFNA2, EHBP1L1,
EHD2, EIF2S3, EIF4EBP2, EIF4H, ELAVL3, ELF3, ELFN1, ELFN2, ELL, ELMOD1, ELOVL1, ELOVL5, ELOVL6, EMCN, ENGASE, ENOSF1, ENTPD6, ENTR1, ENTREP2, EPHA10, EPN3, EPS8L2, ERAP2, ERCC4, ERG,
ERLIN1, ERVV-1, ESPN, EVI5L, EVX1, EXOC3-AS1, EXTL1, EXTL3, EYA3, FAAP24, FADS2, FADS6, FAF2, FAHD1, FAIM2, FAM110D, FAM131C, FAM156A, FAM156B, FAM163B, FAM168B, FAM169BP, FAM174C, FAM20C, FAM217B,
FAM219A, FAM53A, FAM53B, FAM76A, FAM78A, FANCC, FASTKD2, FAT2, FBLIM1, FBLN5, FBN3, FBRSL1, FBXL16, FBXL18, FBXL19, FBXL20, FBXL8, FBXO27, FBXO46, FDX2, FECH, FEV, FEZF1, FFAR2, FGD4,
FGFRL1, FIMP1, FKBP14, FKBP5, FKTN, FLG2, FLT1, FMNL1, FN3KRP, FNBP1, FOSB, FOXA1, FOXA3, FOXC2, FOXD2, FOXE1, FOXK1, FOXL1, FOXQ1, FOXRED2, FPGS, FRMD1, FRMD4A, FUT3, FUT5,
FYRD1, FZD3, FZD7, G6PD, GABRA3, GABRB3, GADD45G, GAK, GAL3ST1, GALNT16, GARRE1, GAS7, GATA2, GATC, GCHFR, GCLM, GDNF, GDPD1, GFOD1, GGA3, GIMAP6, GINS4, GIPC3, GIT1, GIT2,
GJA5, GJD3, GJD4, GK5, GLDN, GLG1, GLIS2, GLTP, GMEB2, GNA12, GNB1L, GNB2, GNB4, GNB5, GNE, GNG7, GNLY, GNPNAT1, GOSR2, GPAT4, GPHB5, GPR108, GPR35, GPR78, GPR82,
GPRC5C, GPRIN1, GPT2, GPX1, GRAMD4, GREM2, GRID2IP, GRIN2D, GRIN3A, GRK2, GRK3, GRK5, GRM6, GSK3A, GTF2H5, GTPBP10, H1-0, H1-10, H2AC25, HABP2, HABP4, HAND1, HAP1, HAPLN4, HCLS1,
HDAC5, HDLBP, HEG1, HES5, HES7, HIC1, HIC2, HIF1AN, HILPDA, HIPK2, HK2, HLA-DOA, HLA-E, HM13, HMBS, HOMER2, HOXB13, HOXB3, HOXB4, HOXB6, HOXB9, HOXC5, HOXC9, HPCA, HPCAL1,
HRAS, HRH4, HSH2D, HSPA12B, HSPA5, HSPB6, HTR4, HTRA1, HTT, IBA57, ICA1L, ICAM1, ICAM4, ICOSLG, ID3, IER2, IER5, IER5L, IFFO1, IFITM10, IFITM5, IFT22, IFT46, IGF1R, IGF2,
IGFBP2, IGFN1, IGHMBP2, IKBIP, IKBKG, IL10RB, IL13RA1, IL17D, IL18BP, IL23R, IL25, IL31, INCENP, ING5, INKA2, INPP5D, INPP5K, INPPL1, INSR, INTS1, IPO9, IRF1, IRGQ, IRX2-DT, ISM2,
ISOC2, ISY1, ITGA2, ITGA3, ITIH1, ITIH5, ITPK1, ITPKB, ITPRIPL2, IVD, JAKMIP3, JMJD7, JUND, KANK2, KANK4, KBTBD11, KBTBD6, KCMF1, KCNC1, KCNC3, KCNE3, KCNE4, KCNF1, KCNG1, KCNH6,
KCNIP3, KCNJ12, KCNJ15, KCNJ18, KCNK13, KCNK16, KCNK3, KCNK4, KCNK5, KCNQ4, KCTD15, KCTD17, KCTD20, KCTD5, KDM4B, KDM6B, KEAP1, KIAA0408, KIAA0513, KIAA1614, KIAA1671, KIF13B, KIF14, KIF21B, KLC1,
KLC2, KLHL17, KLHL21, KLHL25, KLHL26, KLHL30, KLHL6, KMT2C, KMT2D, KMT5A, KNDC1, KNG1, KREMEN1, KRT71, KRT86, KRTAP10-2, KRTAP10-9, KRTAP3-1, KY, L2HGDH, L3MBTL2, LAIR1, LAMC3, LAMP2, LAX1,
LBX1, LCNL1, LDLR, LDLRAD2, LDOC1, LEMD2, LEPROTL1, LGI3, LHFPL5, LHX3, LHX5, LILRB3, LIME1, LIMS1, LINC00598, LINC01588, LINC02693, LINC02897, LINGO1, LIX1, LMNA, LMNB2, LMO2, LMTK2, LMTK3,
LONP1, LONRF2, LOXL1, LPCAT2, LPIN1, LPP, LRATD1, LRBA, LRCH4, LRFN1, LRRC1, LRRC10B, LRRC14, LRRC58, LRRN2, LRRN4CL, LRSAM1, LRTM2, LSM4, LTB4R, LTC4S, LY6S-AS1, LY9, LYPD5, LYPLA2,
LYRM2, LYRM7, LYSMD1, MACC1, MACROD2, MAFG, MAFK, MAGEB10, MAML1, MANEAL, MAP2K7, MAP4, MAPK11, MAPK14, MAPK9, MARK2, MARVELD1, MARVELD3, MAVS, MAZ, MB, MBD1, MBOAT7, MBP, MCF2L,
MCF2L2, MCTS1, MED13L, MED6, MED9, MEF2D, MELTF, MEN1, MESD, METTL8, MFAP3, MGAT3, MGAT5B, MGRN1, MICOS10, MICU1, MIEF1, MIER2, MIF, MIGA1, MINDY2, MIR1915HG, MKNK2, MLC1, MLF2,
MLLT1, MLLT3, MLX, MMP28, MNT, MOB2, MOB4, MPPE1, MPRIP, MPZ, MR1, MRPL12, MRPL30, MRPL4, MRPL49, MRPL55, MRTO4, MS4A7, MSI1, MTARC1, MTCL3, MTHFR, MTHFS, MTMR9, MTRNR2L4,
MTSS2, MUC20, MUC21, MUL1, MVB12B, MVD, MXD3, MXD4, MYADM, MYH9, MYLIP, MYO16, MYO1C, MYO3A, MYO3B, MYOD1, MYRF, N4BP1, NACC2, NAGPA, NAIF1, NAIP, NALF1, NAPA, NAT14,
NAT9, NATD1, NAV1, NAXD, NBEAL2, NCAM1, NCAPH2, NCOR2, NCS1, NDOR1, NDP, NEBL, NECAB3, NEU1, NEURL1B, NEUROD2, NFAM1, NFASC, NFATC2IP, NFE2L1, NFIC, NFIX, NFYA, NGFR, NHERF2,
NHSL1, NICN1, NIPAL1, NKPD1, NKX2-2, NKX2-4, NKX3-2, NKX6-2, NKX6-3, NLGN4X, NLN, NLRP12, NMNAT1, NOL12, NOS1AP, NPAS4, NPDC1, NPEPL1, NPTX1, NR1H2, NR2E3, NRARP, NRTN, NRXN2, NSD2,
NSMCE3, NSMF, NTM, NTN1, NTRK2, NTRK3, NTSR1, NUBP2, NUBPL, NUP43, NUTM2G, NWD1, NXF1, NXN, NXPE3, NXPH3, NYAP1, OAZ3, OBP2A, OBP2B, OGDH, OGFOD3, OGG1, OLIG1, ONECUT2,
OPA3, OPRL1, OR2C3, ORAI2, OSBPL2, OSBPL7, OSGIN1, OSTM1, OTP, OTUD5, OTUD6A, OVOL1, P2RX7, PACS2, PACSIN1, PACSIN2, PADI2, PAFAH2, PAICS, PAIP2B, PAK4, PALM, PAN2, PANX2, PARD3B,
PARD6G, PARP10, PARP3, PAX2, PCARE, PCDH11X, PCDH11Y, PCDH19, PCDHA9, PCGF3, PCLAF, PCSK5, PCYT1B, PDCD1, PDE4C, PDE6G, PDLIM2, PDLIM5, PDP2, PDX1, PEDS1, PEX13, PEX16, PEX26, PEX39,
PFKFB2, PGAM5, PGF, PGP, PGPEP1, PHACTR2, PHAX, PHETA1, PHF19, PHF21B, PHKA2, PHLDB3, PHYHIP, PI4K2A, PIK3R2, PIM2, PIMREG, PIP5K1C, PIP5KL1, PIPOX, PITPNM2, PITPNM3, PITX3, PIWIL2, PKHD1L1,
PKNOX1, PLCB3, PLCL2, PLCXD1, PLD3, PLEC, PLEKHA4, PLEKHA6, PLEKHG4, PLEKHG4B, PLEKHG5, PLIN1, PLIN4, PLPPR2, PLXDC1, PLXNA1, PLXNA3, PM20D1, PNMA3, PNMA6A, PNMA6B, PNPLA7, PODXL2, POLE, POLH,
POLR1G, POLR2E, POLR3H, POM121, POM121C, POTEG, POTEH, POTEM, POU2F2, POU3F1, POU4F1, PPARA, PPARD, PPARGC1B, PPFIA3, PPIL6, PPIP5K1, PPP1R12B, PPP1R37, PRCD, PRDM12, PRDM13, PRDM16, PRDM2, PRDM8,
PRELP, PRKAB1, PRKAB2, PRKACA, PRKAR1B, PRKCB, PRKX, PRMT2IP, PRR11, PRR7, PRRC2A, PRRG3, PRRT3, PRSS22, PRSS27, PRX, PRXL2A, PRXL2B, PSAPL1, PSMB11, PSMB2, PSMD3, PSMD8, PSME2, PTCD1,
PTGDR2, PTGES2, PTGFRN, PTK6, PTOV1, PTP4A3, PTPN14, PTPN2, PTPN5, PTPRN, PTPRN2, PTPRT, PUF60, PVR, PWWP2B, PYGB, QRFPR, QSOX1, RAB11B, RAB11FIP4, RAB18, RAB3B, RAB40C, RAB8A, RAD23B,
RAI1, RALGAPA2, RALGDS, RALGPS1, RANBP3, RARA, RASA3, RASA4, RASAL1, RASD2, RASSF2, RASSF6, RASSF8, RAX, RAX2, RBBP4, RBFOX3, RBM15B, RBM3, RBM43, RBMXL1, RBPMS2, RBSN, RCAN1, RCC1L,
RECQL5, RELT, REM1, RER1, RET, RFNG, RFX1, RGMA, RGS6, RGS9BP, RHOB, RHPN1, RICTOR, RINL, RIOK3, RIPPLY3, RLIM, RNF111, RNF125, RNF157, RNF216, RNF222, RNF224, RNF40, RNF41,
RNF44, RNPEPL1, RPH3A, RPH3AL, RPL36A, RPS23, RPS6KA2, RPUSD1, RPUSD4, RRAD, RRBP1, RRP1B, RRP7A, RSL1D1, RSU1, RUNX3, RXFP3, RXRA, S100A9, S100B, S1PR3, SACK1C, SAP30BP, SARS1, SBK1,
SBK3, SBNO1, SCAF11, SCARA3, SCARF2, SCN2B, SCN4B, SCN5A, SCNN1B, SCNN1G, SCRT1, SCRT2, SDK1, SEC22C, SECTM1, SELENOM, SEMA3B, SEMA3E, SEMA4C, SEMA6C, SEMA7A, SEPTIN1, SEPTIN5, SEPTIN8, SEPTIN9,
SERBP1, SERINC5, SERPINF2, SERTAD2, SESN2, SETD1B, SFMBT2, SFRP1, SFRP5, SFTPC, SFXN5, SGCB, SGK3, SGMS2, SGO1, SGSM1, SGSM2, SGSM3, SGTA, SH2D3A, SH3BP2, SHANK1, SHANK3, SHB, SHC2,
SHC3, SHF, SHISA6, SHISAL1, SHKBP1, SHMT2, SHOX, SIGLEC11, SIN3B, SIPA1L3, SIRT2, SIRT6, SIX2, SLC11A1, SLC12A6, SLC14A2, SLC15A2, SLC16A2, SLC1A5, SLC22A20P, SLC22A23, SLC24A3, SLC24A4, SLC25A15, SLC25A22,
SLC25A34, SLC25A35, SLC25A42, SLC25A45, SLC26A2, SLC26A4, SLC26A9, SLC28A1, SLC29A4, SLC2A3, SLC2A6, SLC34A1, SLC35B2, SLC35B4, SLC35C1, SLC35E1, SLC35E2A, SLC35E3, SLC37A2, SLC38A12, SLC38A3, SLC39A11, SLC39A13, SLC39A3, SLC43A2,
SLC44A4, SLC60A2, SLC6A1, SLC6A7, SLC7A11, SLC7A14, SLC7A5, SLC7A6, SLC9A1, SLC9A8, SLC9D1, SLIT1, SLITRK1, SMARCD3, SMG7, SMIM14, SMIM7, SMOC2, SMPD3, SMU1, SMYD4, SNAP29, SNCA, SNCB, SNPH,
SNX33, SOBP, SOCS3, SOCS4, SORCS2, SORT1, SOX1, SOX11, SP1, SP140L, SPATA12, SPDEF, SPEF1, SPG7, SPHK2, SPIRE2, SPNS2, SPPL2B, SPRYD7, SPTB, SPTLC1, SRCIN1, SRGAP1, SRM, SRRM3,
SRRM4, SRXN1, SSBP4, SSTR1, SSTR5, ST20-MTHFS, ST3GAL1, ST3GAL2, ST8SIA2, STAC2, STAT5A, STAU1, STEAP3, STIP1, STK11, STK35, STMN3, STPG3, STS, STX16, STX3, SULT1A1, SULT4A1, SURF6, SUSD6,
SWSAP1, SYK, SYNDIG1, SYNE2, SYNGAP1, SYNGR1, SYNPO, SYNRG, SYT11, SYT15, SYT3, SYT5, SYT7, SYVN1, TAB1, TACO1, TACSTD2, TADA2B, TAF1, TAF1A, TAF1L, TAF5L, TAF8, TAFA5, TANC2,
TAOK1, TBC1D13, TBC1D15, TBC1D22A, TBC1D24, TBX4, TCF21, TCF3, TCF7, TCHP, TCL1A, TCP10L, TEF, TEKT4P2, TEN1, TENM4, TESMIN, TEX22, TFAP2B, TFAP4, TFDP2, THAP6, THEM4, THEMIS2, THRB,
TIGAR, TIMM13, TIMM44, TIPE1, TIPRL, TLCD2, TLCD3B, TLE5, TLE6, TLK2, TLR10, TLR7, TLX2, TLX3, TMEM105, TMEM109, TMEM120B, TMEM127, TMEM130, TMEM132E, TMEM135, TMEM139, TMEM145, TMEM156, TMEM184A,
TMEM184B, TMEM190, TMEM192, TMEM201, TMEM259, TMEM63B, TMEM80, TMEM95, TMSB10, TMUB1, TNFAIP3, TNFRSF11A, TNFRSF14, TNFRSF1B, TNFRSF8, TNFSF10, TNFSF14, TNRC6B, TNRC6C, TNS4, TOMM40, TONSL, TOP3A, TOR1AIP1, TOR4A,
TP73, TPCN1, TPCN2, TPD52L2, TPM3, TRAF6, TRAF7, TRARG1, TRIL, TRIM14, TRIM35, TRIM54, TRIM67, TRIM7, TRIM8, TRIOBP, TRIP13, TRMT61A, TRMT9B, TRPM2, TRPM5, TSC22D4, TSHZ2, TSPAN14, TSPAN3,
TSPAN9, TSPEAR, TSPO, TSSK1B, TSSK6, TTBK1, TTC4, TTLL10, TTLL12, TUBA3D, TUBB2B, TULP1, TVP23C, TXNDC15, TXNRD1, UBASH3A, UBE2A, UBE2G2, UBE2J2, UBE2L3, UBE2QL1, UBN2, UGGT1, ULK3, UMODL1,
UPF1, USP11, USP22, USP24, USP36, USP54, UVRAG, VASH1, VAT1, VAT1L, VAV1, VGF, VHL, VIPR1, VPS13D, VPS35L, VPS37B, VPS37C, VPS37D, VPS39, VPS53, VSIG8, VSIR, VSTM4, VWA1,
VWA2, WDR20, WDR37, WFDC1, WFIKKN2, WIZ, WNT3A, WNT5B, WNT7B, WTIP, WWP2, XIAP, XPNPEP2, XXYLT1, XYLT2, YIPF2, YPEL1, YPEL2, ZBP1, ZBTB22, ZBTB39, ZBTB42, ZBTB46, ZBTB47, ZBTB7B,
ZBTB7C, ZBTB8A, ZC3H12D, ZC3H7B, ZDHHC12, ZDHHC3, ZFAND4, ZFP41, ZFP90, ZFR2, ZFTA, ZFYVE28, ZHX3, ZIC1, ZIM3, ZMAT3, ZMIZ1, ZMYND19, ZNF106, ZNF143, ZNF175, ZNF234, ZNF362, ZNF385A, ZNF430,
ZNF44, ZNF444, ZNF445, ZNF492, ZNF512B, ZNF526, ZNF554, ZNF557, ZNF566, ZNF618, ZNF629, ZNF652, ZNF669, ZNF696, ZNF701, ZNF740, ZNF768, ZNF773, ZNF777, ZNF827, ZNF91, ZXDC
